microRNA set: ZDHHC2
Species: Homo sapiens
Database: miEAA, miRTarBase mature

microRNAs (18):
hsa-miR-1279 hsa-miR-4329 hsa-miR-4635 hsa-miR-215-5p hsa-miR-4762-3p hsa-miR-526b-5p hsa-miR-132-3p hsa-miR-487a-3p hsa-miR-154-3p hsa-miR-541-5p hsa-miR-4303 hsa-miR-5186 hsa-miR-127-5p hsa-miR-4251 hsa-miR-6761-5p hsa-miR-578 hsa-miR-7843-3p hsa-miR-192-5p
